Organism: Mus musculus
Source: Gene Ontology annotations
Aspect: molecular function
Evidence codes: EXP inferred from experiment; IEA electronic annotation; IMP mutant phenotype; ISO sequence orthology; ISS sequence or structural similarity; TAS traceable author statement

Genes annotated directly (6):
- Acvr1 (activin A receptor, type 1): enables, IEA; ISS; ISO
- Acvr1b (activin A receptor, type 1B): enables, TAS PMID:9512518; IEA
- Acvr2a (activin receptor IIA): enables, EXP PMID:8395525; IEA; ISO
- Bmpr1b (bone morphogenetic protein receptor, type 1B): enables, IMP PMID:14523231; IEA
- Tgfbr1 (transforming growth factor, beta receptor I): enables, IEA; ISO
- Tgfbr2 (transforming growth factor, beta receptor II): enables, IEA; ISO

Genes annotated directly: enables, IEA (7):
Ly6g6e, Bmpr1a, Acvr1c, Acvr2b, Acvrl1, Amhr2, Bmpr2

Further genes annotated to more specific terms (4):
- Tgfbr3 (transforming growth factor, beta receptor III)
- Tgfbr3l (transforming growth factor, beta receptor III-like)
- Sostdc1 (sclerostin domain containing 1)
- Hjv (hemojuvelin BMP co-receptor)

GO term: transmembrane receptor protein serine/threonine kinase activity
Combining with a signal and transmitting the signal from one side of the membrane to the other to initiate a change in cell activity by catalysis of the reaction: ATP protein serine = ADP + protein serine phosphate, and ATP + protein threonine = ADP + protein threonine phosphate.
Identifier: GO:0004675
Parent terms: is a protein serine/threonine kinase activity; is a transmembrane receptor protein kinase activity
Child terms with annotated genes: transforming growth factor beta receptor activity (10); activin receptor activity (9); BMP receptor activity (8)
